# FLI1 (Fli-1 proto-oncogene, ETS transcription factor) (part 3 of 10)

Organism: Homo sapiens
Source: GTRD 20.06
Method: at least one ChIP-seq meta-cluster of the factor in the promoter, -1000 to +100 bp from the transcription start site

Bound genes, continued:
ENSG00000228872 LOC107984761 ZC3HAV1L P3H2-AS1 CNTFR AL136982.2 MED12 CHMP6 ENSG00000267472 RPS13P8 ENSG00000225063 ACOXL AL078645.1 ENSG00000253606 TESK2 MIR5094 DRC7 LRRC47 USP42 ZNF628 NEK4 SIGMAR1 UBXN7-AS1 ANKRD18EP ENSG00000253390
DENND3-AS1 ENSG00000141858 HLA-DOA SOCS2 ADRB3 C2CD4C ADRM1 CLEC10A ENSG00000260608 NME1-NME2 ENSG00000251775 AHSG AC023790.2 DTYMK FLNC RCAN2 MAGEB10 DLL3 TMEM126A AC026471.4 ENSG00000230310 KRTDAP C1orf216 CD163L1 PACC1
ZBTB20-AS4 AL357127.1 WNT11 OR51A9P ENSG00000276302 TSNAX ENSG00000184220 YIPF6 ENSG00000259171 ENOPH1 TLCD4 CCDC86-AS1 PIWIL3 AC097468.3 ENSG00000249212 BMPR2 ZNF496 ENSG00000272822 LRFN5 SLC1A2-AS1 DNM1L TMEM51 SQSTM1 ENSG00000260622 BOLA3
KXD1 CPSF4L KIAA1549 TP53BP2 EFR3A NKX6-3 CCT6B ENSG00000254702 TNFRSF13C C5AR1 TAF5 MIR582 NHLH1 PLXNB3 THNSL2 PCED1B ENSG00000266445 PARD6A XKR7 AC074344.2 OMA1 ENSG00000272980 SWT1 VPS41 ENSG00000235513
SYNM AC128709.3 ENSG00000255139 ENSG00000276675 SYCP3 TMEM202 AC008738.5 UBALD1 RUNDC3A PDE6B LINC01431 SNORA73B FCER2 ENSG00000268379 AC006967.2 LOC105377489 ENSG00000267533 AL121845.4 AC093585.1 TG ENSG00000225870 SORBS1 MRPL53 AC026202.3 LINC01779
DECR1 LINC01014 IRF7 SMC4 ENSG00000277465 TCF4 LOC101928417 AP001626.1 EMC8 LOC124902280 LRP4 DOCK1 AL049840.5 ENSG00000260892 CNDP1 LOC105377155 AL162274.1 NMRK2 TTLL11 AC007834.1 ENSG00000255872 PSMC3IP B2M TMEM43 LGR5
LINC01563 LOC105371129 AC018767.1 AP001007.3 FBXL12 ENSG00000233108 UXT-AS1 NLRP1 ENSG00000260910 AP001065.2 NDFIP2 HNRNPA2B1 MRPL9 CYP2J2 ENSG00000232474 RAB3C PCGF3-AS1 MLF1 AFF3 RAB33A VPS8 CHURC1-FNTB FLII TSEN54 SLC25A5
GPRASP3 POLE3 ZNF750 ENSG00000235108 SYNJ1 AC000403.1 ENSG00000237331 LINC02869 SFRP4 NDUFA9 ZNF260 ENSG00000229237 ENSG00000274272 CIAPIN1 PSMD9 RNU6-1055P DIO1 PPIB STON2 ENSG00000258802 CCDC183 Z69720.1 SEPTIN7-DT LOC105372165 RN7SKP96
RNA5SP40 AZU1P1 BLOC1S2 LINC03122 ENSG00000281655 RNF166 CLHC1 AL357054.4 ANKRD7 COX18 MPLKIP FAABTP PSMG3P2 LOC100132172 ENSG00000203441 DPP4 ZNF57 NUMA1-AS1 AL513327.1 RMDN3 ZDHHC16 ABHD14A-ACY1 MIR4535 SNAP29 ENSG00000235510
TAPBP ENSG00000260874 SWAP70 RN7SL237P FERRY3 MBNL2 RWDD2B LINC01550 AC091820.2 ENSG00000224758 RPL21 AC087235.2 ACBD4 ENSG00000249679 UBL3 RNU6-1214P SEZ6L2 SCYL2 HLTF ASCL2 LRATD2 UCHL1-DT UBE3B IFI16 DYNLT5
COL9A3 ENSG00000256594 ENSG00000279703 NT5M ENSG00000237987 DNMT3A AC005277.1 MRGPRX2 ARHGAP44 LINC01381 VWFP1 AVPI1 TRAPPC6B ENSG00000227195 MYRIP AL592295.4 RPL9P30 DPPA4P2 ENSG00000241411 LOC124904701 MEIS3P2 DCDC2C ENSG00000249600 LYSMD1 TSNAX-DISC1
ENSG00000213711 KAT6B GPKOW ENSG00000223843 GPR176 SDK2-AS1 PPP1R13B ANGEL1 KMT2D EPCIP-AS1 ANAPC5 AC090844.2 C17orf114 ENSG00000272801 TMEM41B RPS20P20 EXPH5 ENSG00000241990 GPBAR1 TMEFF1 ZNF394 AC004223.2 MPND AL136298.1 LINC01970
ENSG00000274949 IGFBP1 ENSG00000235120 HADHA ZNF333 LDLR AL645939.4 PLBD1-AS1 ENSG00000237938 DYNC1LI2-DT PLIN5 ENSG00000201581 AC007663.3 MIR486-1 PIH1D2 TIAF1 IL9RP5 LOC124900476 ZNF688 LOC100421842 AC097713.1 ADAMTS6 NEFH RPS2P21 RFTN1
MAPK14 MATR3 ARL16 GPRACR KDSR-DT GANC RXFP1 ENSG00000246115 NTRK3 SRPRA RABEP2 ANKRD53 NFKBIE EIF1AD LOC124903956 RAB3GAP1 ADIRF TMED3 AC021491.4 ENSG00000230731 MUC15 RN7SL418P TUBB8P6 ENSG00000230021 BACE2
SIPA1L1 AL359851.1 LOC105375303 USP6NL CREBL2 AKR7L GRTP1 ENSG00000261437 ENSG00000230067 ENSG00000213560 TRPM1 FARP1-AS1 ENSG00000269547 HNF1A ENSG00000272057 AC012456.2 MIEF2 TFCP2 TYW1B SLC7A5P1 TSPAN13 SPATS1 ADAMTS7P4 ANO3 LINC01694
SLC25A39 UICLM ABCC9 DPF1 AP001469.2 ENSG00000271474 LOC105370103 METTL14-DT STPG1 DCK COL4A6 ENSG00000266155 TGFBRAP1 ENSG00000273674 ORC4 ENSG00000223920 GPR160 RPL7L1 BOD1L1 TIGD3 CD300E AC068790.3 ENSG00000225935 ENSG00000182351 ANKRD65
AC009505.1 CLIC2 TEX38 WNT9B AC026471.5 LOC105370047 SUCLA2 LINS1 ZNF653 ENSG00000229367 FBXO48 BTF3L4 LOC101929538 TP53TG1 NDUFV1-DT COQ4 OR1AB1P SLC22A3 NRN1L SLC38A2-AS1 LINC02029 STAMBP P2RX5-TAX1BP3 TDRKH-AS1 ENSG00000116957
CLEC14A ZFYVE27 LIN28B ENSG00000264148 RYR1 ENSG00000231188 COX6CP15 SLC12A9 PLPPR3 PPIE ENSG00000263293 KCNB1 KANTR CIITA ENSG00000254412 ACO1 ENSG00000253865 BSDC1 FAM135B AC005482.1 ENSG00000271576 RPL13P AL158055.1 ENSG00000231544 ATP8A2
MAGEE1 ZFP69 AEBP2 ERI2 AL356652.1 DDX55 TAPT1-AS1 PRDM2 NUMBL GPR18 SLC51B BTBD1 PCDH15 OSTM1 FYB1 ENSG00000235695 ALPP IGKC AC034238.2 AC117465.1 NFATC3 GASK1A SAR1A AC006249.1 LOC100419318
HECTD3 AC027808.2 CACNA1H ARTN ENSG00000277460 SAV1 ENSG00000229435 RPS27AP11 SIM2 CHRNG AC103740.2 AC022966.1 ENSG00000215102 TBX5 ENSG00000276945 CDSN AL360182.2 LOC105371824 PHF20L1 AC114760.2 SLC1A7 MIR145 MLC1 ENSG00000279117 SPC25
KIAA1328 SYF2 LINC03146 GPR162 MTERF2 TM4SF1-AS1 SSR1P2 ELMOD2 AFMID RPL32 ENSG00000224719 PLCE1-AS1 ALG1L9P ZFAND2B ENSG00000238058 LCNL1 ARC BEGAIN ENSG00000242156 ENSG00000251285 EFCAB6 SNORA8 RTL5 ENSG00000188646 DDN-AS1
CCDC7 STX10 SELENOK ENSG00000245322 ENSG00000235316 ENSG00000233117 TTC36-AS1 AL161729.2 ESR1 RRP12 ENSG00000253120 ENSG00000251333 ZNF141 CABP1 ENSG00000128692 RNF139 COPB2-DT MOB1A TXNL1 ENSG00000278972 AC009065.1 SNORA74D MSL2 ENSG00000268864 RICTOR
FKBP8 GPANK1 ENSG00000244301 PCDHA5 GEMIN2 LOC124900229 LCMT2 ERICH5 FIZ1 SLCO4C1 MAST3 ENSG00000229906 MLNR P4HA1 NSMCE3 AC020658.5 ENSG00000243243 ANKRD33 ENSG00000248578 PSMD4 RNU6-394P LOC101929021 GIHCG GYS2 AC012306.2
RNU4-25P ENSG00000265257 ENSG00000225422 ENSG00000249056 AC087521.3 EPHB2 TUBA8 ZNF133 KRTAP5-5 SOCS3-DT NEMP2 CCND2 AP4S1 FAHD2A FA2H SOX13 AP006333.2 RARRES2 MIR4324 MIR6753 LOC124900410 SSTR2 ACSS2 RN7SKP181 RTN3
C1QL1P1 LDLRAD4-AS3 LINC02653 GVINP1 ENSG00000250529 MAP1LC3B AL683887.1 AC117394.2 GRIK1-AS3 THYN1 ENSG00000277968 ENSG00000263709 GPR89P ACTR2 MOG RNASE8 ENSG00000226549 ANKUB1 LINC00654 IKBKB LHB PPBPP1 PDZPH1P ENSG00000242960 AC093248.1
ENSG00000245330 JAK1 ENSG00000268364 C9orf72 AL121988.1 SEC13 KRT79 STIM1 ENSG00000197943 FER EMC7 AC012640.3 RUBCNL FTMT LOC105370489 INO80D BAZ2B-AS1 ENSG00000227803 AC079793.1 HIPK2 ENSG00000251148 TRAPPC6A PPIL3 CPSF1 KIAA1671-AS1
TMPRSS3 LGR4-AS1 AC117945.1 PKDREJ KCNK7 ACTN2 H2BC6 RARB CCNB1 ZFAND2A-DT RDM1P5 LONRF2 ZNF28 CUL4B SLC66A2P2 MIR3689B KRT8P46 LINC02950 ENSG00000232273 ZNF19 SMARCE1 POTEH HMG20B ENSG00000213026 ATP5F1A
AGPAT2 TMSB15B AC104695.4 MIR548O DCAKD TMEM71 CAPN3 FAM50A SIRPB2 DDX11 WNK4 AL807752.2 STK31 LOC105371508 LNCTAM34A ENSG00000255161 DENND10 ITGB1 TSSK3 LINC01572 TCHP LOC124903398 SLMAP ENSG00000250538 DNAJC25-GNG10
ACAD10 ADCY9 RNA5SP363 EMG1 MIR4483 ARMH1 N4BP1 ENSG00000236255 AC022706.1 ENSG00000225727 ENSG00000267046 ENSG00000227968 IGLV3-6 GABARAPL1 PC NEURL3 FRZB IFIT5 CYB5R5 POLH AC012307.1 AC012501.2 JRKL HIF1AN PPP2R5C
ZNF295-AS1 CKLF ENSG00000247570 TMEM131 MYO9A-AS1 EZH1 HNRNPR AL512625.2 RPS15 PAX7 ENSG00000248780 ZNRF3-AS1 TSPEAR-AS1 GPR63 NOL11 LINC00339 ENSG00000236939 PSMB1 AL512408.1 QPCTL LINC03082 PTK7 ALK TMPRSS4 LINC02395
KCNK6 GATA5 MAP4K1-AS1 ITPR1 CD74 ZBTB34 RN7SL850P DRAP1 SHROOM1 HSF4 ENSG00000267642 ENSG00000253172 GABRA5 PALM2AKAP2 HINT2 CLDN4 ING2-DT ENSG00000266929 UPP1 WWOX SNORD6 LOC442497 AC004771.3 TNKS2 CD209
LINC01964 RNU6-6P SIAE LAIR2 FAM157A TRAJ54 MMS19 AC002347.1 PCNT TSC22D1 FLI1 RAB40B FANK1 CD69 TMEM165 AC010834.3 ENSG00000282501 ADRB1 AC127496.5 UBOX5 ENSG00000255703 AC092447.8 TMPRSS9 KTN1 ENSG00000267385
LOC105373100 DUX4L26 SACK1D PTPN13 AC079684.1 CIROZ PTCD2 ENSG00000182621 DGKA HAX1 ENSG00000231920 DND1 ZNF407-AS1 LHX9 STAU2 SLC28A2-AS1 ZFTRAF1 ENSG00000251204 STIMATE HEY2 AC008738.7 AL355303.1 ZNF436 DEFA6 AC027601.3
OPN3 ENSG00000273270 C10orf53 SIGLEC16 IL17REL AC005696.2 MIR205HG DPP10 IFI30 ENSG00000225506 EID2 ENSG00000259205 ENSG00000272834 UBE2G1 MROH2A NOL10 CAP2 POLDIP3 AZGP1P1 ANXA1 CIZ1 MOBP MTX2 RPL18AP4 ACOXL-AS1
NOL7 SERPINB8 RPL18A UQCRBP2 H2BC4 ZNF324B LINC03048 DDX5 MAPKBP1 ENSG00000271711 LINC02443 VTRNA2-2P ZNF257 AUP1 RPL13AP27 AC096736.1 TM9SF1 RPLP2P4 RNASE7 MAP3K10 PALD1 RNU6-5P MFN1 ENSG00000260774 MMP24OS
CUX2 RNU6ATAC21P ENSG00000270858 AP001972.2 SEC22C MIR4420 IGKV6D-41 SP9 LINC02880 AL590133.1 ENSG00000230500 AP003469.3 GAREM1 NYX SERPINH1 ELAPOR1 RNU6-221P PPP1R1A ENSG00000279473 SPOUT1 ATP11B EFCAB6-DT DIAPH3 ENSG00000258633 PHF10
RNU6-863P KIF7 ASXL2 HHIPL2 ACSL5 LACTB2-AS1 EXTL3-AS1 LRRC45 ENSG00000226149 ARHGEF10L CLDN14-AS1 ENSG00000219027 DDX11-AS1 CCDC85C SGK1 PURG AC025280.2 ENSG00000262660 MYPN PABIR2 ENSG00000272556 COPRS REC114 PLXNA4-AS2 NUDCD3
AL031670.1 INSM2 AL355483.1 AC024587.2 RNVU1-21 ENSG00000215447 MIR6768 MGST3 TWSG1-DT UBE2J2 ENSG00000279444 RPS2P13 ENSG00000237276 SSBP4 ENSG00000228807 RPL10L RNH1 STIL ENSG00000267799 ENSG00000270504 CHMP5 ENSG00000219159 PHLDB2 CCDC88B MIR4431
AC008659.1 RN7SKP94 UBXN10-AS1 PLXNB2 AC018442.2 ENSG00000251131 AC005256.1 LOC105377797 LOC124900296 CCNI2 TENT5D ENSG00000267129 PAIP2B MTND6P1 AL583722.1 AP005901.2 CARD10 AC134312.3 MAGI2-AS3 AC018558.1 RPS10 DYNAP ATP6V1FP2 BMP3 LINC01356
RN7SL734P OLIG2 THRB RNU6-605P GRIN2A GPATCH11 ENSG00000279329 PRAC1 L3HYPDH OR13C2 SMCO2 CENPE STRN3 COX11 RDH8 AL160290.1 MIR3187 LOC100506271 AC020612.3 CMYA5 ENSG00000228430 NPFFR2 AL627171.1 ENSG00000259923 ZNF398
ENSG00000223768 ENSG00000274024 AC027801.4 VASN LOC124900429 DGCR11 CDH24 ENSG00000224407 LINC01227 GSDMB LINC01089 RSPH6A KRTAP4-11 SOX6 KCTD20 SLC1A2-AS2 RAB3A POM121C LARP6 LINC01978 TLK2 ENSG00000229559 GABPA SLED1 FST
ENSG00000276048 BRD4 LOC112268411 PYGL KCNJ14 AC013437.1 ADCY3 LRRC24 SETBP1-DT YKT6 ERC2 PTER GAS7 IL3RA ENSG00000271333 HES2 LINC00471 SERINC1 LOC100421465 EPB41L3 LINC02294 CDKN1A ENSG00000232185 ENSG00000271853 KNTC1
OR4D11 IL18BP MLXIP MOV10 AC004584.3 KCTD6 GRK3-AS1 ENSG00000254297 NHERF2 TDP2 GLI2 MAP2K6 ENSG00000280675 SLC16A13 ENSG00000227038 NT5DC1 GPR107 MNT LEFTY1 AL035458.2 PKP1 OR2S2 MIR4744 ENSG00000241416 AL359752.1
USP41P LILRA2 NGLY1 ADGRL2 NANOS1 ZDHHC20 GKAP1 GCN1 ZNF618 USP27X AC110769.2 MIR6515 ADTRP ENSG00000283196 NUCB1 VPS37B XPO1 MIR3659 MUC6 CYP4V2 CD99L2 AKIP1 TAF1D IKZF4 ACTG1P21
AC114814.1 ANAPC13 ENSG00000279396 AL358215.1 SLC26A10P LINC02766 AC006441.3 CFAP410 CDC14A AC016737.2 AC103726.2 LOC124901861 AC090948.1 ENSG00000225660 CD5 AC068134.2 PHB1 NME6 EBNA1BP2 LOC100421603 ENSG00000283623 CTU1 NALT1 TNFSF10 RPL39L
XRCC6 ENSG00000276460 TOPORS ATF7IP2 PLAAT4 PDCD2 ENSG00000274346 RNU6-1276P SDAD1P1 RPS2P29 ENSG00000260281 AC005606.2 ZNF341-AS1 ATP6AP1 LOC102724178 PSMC1P3 CCL23 AC063919.1 MIR374B ARL6IP4 ENSG00000279524 ENSG00000257137 ENSG00000220343 ZNF280D RNA5SP512
RN7SL275P ARMC10 TRAV8-2 BOLA3P4 WDR5B ENSG00000253623 ENSG00000276185 SRM AOX1 LINC00607 TRBJ2-4 RMP64 SYNE3 QDPR LOC124901355 FXN AP003121.1 GABBR1 NDUFAB1P1 OLFML2B LCN8 AL162311.3 AC019257.2 ZNF630 ULK1
COLGALT1 UCKL1 PLEKHA8 IGHV1-18 SPATA12 PRPF18 AC010542.5 HPS4 PHLDB3 LOC105378242 ENSG00000230138 AL391095.1 AL583722.2 ENSG00000213959 ENSG00000188223 UBA7 PRMT9 ENSG00000249562 SERPINB7 ARVCF DRC11 ENSG00000255535 STAC3 C3 RBP4
EML2 ENSG00000273734 KRT75 ALG1L10P AC006058.3 APOC1 ENSG00000232791 DPY19L3-DT ENSG00000230840 ENSG00000258638 E4F1 GTF2H1 ENSG00000257800 LLPHP1 RNF112 IWS1 AC103691.1 AP001922.6 NRXN1-DT ENSG00000124224 COL4A5 ARL6 CAPN1-AS1 FOXM1 ENSG00000273167
TRIM52 XKR9 NSD3 ENSG00000169075 STXBP3 LOC101928965 ADAMTSL1 LINC02179 ENSG00000234928 SPRY4 UGT2B26P TMEM42 CDC16 ENSG00000230612 WDR5 IGFL1P2 NKAIN1 AC009035.1 PNMA1 ENSG00000267396 TMEM54 AC096736.2 AC015917.2 AL138916.1 RNA5SP462
ZZZ3 ENSG00000203497 JAG2 LOC102723566 KCNN1 ENSG00000224653 MAF HOXC4 ALAD LPGAT1-AS1 SMC6 TXNDC16 LOC124900534 SMAD1-AS1 MALT1 ENSG00000251670 LINC01020 AMER2 ESAM MIR6892 FAM89B RNA5SP493 MGARP RN7SKP195 AC012370.1
ELFN2 BCORL1 ARHGAP29-AS1 DHX34 SLC7A6OS AL355073.1 AC099684.3 TMEM97 C9orf47 CYP19A1 MRPS28 ENSG00000250080 EID3 MIR4641 ENSG00000257125 PPP1R36 HEBP2 PUS1 ENSG00000253669 STN1 CTNNB1 NUDT14 SUCLA2-AS1 CYP46A1 PRKAG2
WWP2 ACACB NSUN6 RN7SL424P ENSG00000233047 LOC105376070 PARG SFMBT2 AC010967.2 MBD2 ENSG00000213279 IRF8 ZNF580 ENSG00000229816 AHSA2P LINC01143 FLT4 AC008438.2 DUSP14 PPP6C SMIM43 F11-AS1 RFC2 R3HCC1 TMEM132C
GAN UGP2 ENSG00000212978 MAPK4 ENSG00000258728 FYN RNA5SP82 ENSG00000249740 CEBPA AC090559.2 AC008063.2 TIPIN ENSG00000272192 NSMCE1 AC022167.1 S100B LOC100419668 CGNL1 IRAG1-AS1 DNAJC19 NELFA ASNSD1 RGL2 TPM4 ENSG00000251484
NUDT4 SNORA19 ENSG00000256100 PMS2P3 TMEM72-AS1 GZMA ADGRL1-AS1 CDH20 LINC02900 ENSG00000236318 NCAM2 ENSG00000279755 MIR1258 ENSG00000281039 ELAC2 ENSG00000234680 CUL2 H2BC17 RN7SKP231 AC011466.1 YJU2B TM9SF3 DCHS2 TESPA1 PYCR3
IMMP2L LINC00974 ENSG00000269026 ENSG00000258754 ENSG00000257985 EEF1AKMT3 GTF2F2 ENSG00000249330 ENSG00000229399 EEF1A1P23 NSUN7 ATP5F1D UFC1 TRAJ60 NBEA AC006064.1 AL031714.1 PROX1-AS1 RN7SL784P RBM12 DPP9 NDUFV2P1 AXL ENSG00000267760 GFOD3P
MIR575 ENSG00000216835 ENSG00000248668 ENSG00000250517 RRP9 RNU4ATAC16P STON1-GTF2A1L RPL29 MYO1C LOC100288416 CDK11B RENBP ATP6V1E1 ENSG00000240429 CCDC138 MIR548D2 LAMP1 AC012409.1 ZNF765 ADAT2 PDAP1 DDX3X ENSG00000235115 AC098934.4 FLJ12825
PRSS35 KMT5A BRWD1 CCDC158 CWC15 KIAA0319L C17orf67 AQP5 ENSG00000239719 ARRDC4 GLYATL2 ENSG00000222460 ULK3 GJB6 ENSG00000224415 CRHR1 ENSG00000228506 LETMD1 ERMN NKPD1 AL109945.1 GPR157 GAR1-DT SGCA TIA1
LARP7 HCK RP1 ZNF491 LINC00870 MT1HL1 PENK-AS1 ITGB2 ENSG00000225387 NSD2 SBF1 RGS9 TTC21A PITPNA-AS1 SEC61G-DT LIMD2 SYT1 POLR3E RNU6-1079P ZMYND12 CDC27 SLC1A5 STRIP2 CFAP119 GLRA3
MRPL21 JPX CHRDL2 RNU6-472P RABGAP1L-DT ZNF14 AC002465.1 AC069307.1 UQCRQ AL713965.1 NAT8 USP46-DT TRGV2 AP003354.1 ENSG00000215452 NEU3 FCN1 ENSG00000256720 ENSG00000237265 ST20 AGGF1 NGF-AS1 DUS4L ENSG00000243116 MRPL24
LINC00689 BBOX1 ENSG00000279254 IRF2BP2 HINT1 ZSCAN12 ENSG00000239552 MYL1 AC011611.2 EN1 IQCC STARD10 CHST3 HSH2D CRADD-AS1 ENSG00000224465 CCDC71 ODAD3 ENSG00000260350 CLDN14 CHRM1-AS1 ENSG00000230165 ENSG00000232044 RNU4-83P AL356608.1
LRPPRC YIPF3 URB2 ZNF700 KIF25 ENSG00000257155 ENSG00000255627 ABCA6 SFI1 GPR87 ENSG00000257564 AC005229.4 ATP2C2-AS1 MIR4688 BIN1 RBM14 ENSG00000260186 PDP2 LOC124904546 AC034198.2 L3MBTL2 RNA5SP302 ZNF322 HABP2 SBK1
LOC101928401 ENSG00000232105 SDK1-AS1 BUD31 MIR4261 AC008543.5 ENSG00000243345 SNX9 LCE1B RNU6-269P LRBA AC084125.3 SHH RNU6-494P GPT EIF3L HOTAIR FRMD8P1 IGLV1-40 ENSG00000281974 RPS25P10 SPIN1 THAP5 LOC101929609 ENSG00000255642
SVIL MAML1 ENSG00000265982 TPD52L2 THSD7B SYCE2 LONRF3 ASZ1 GUSBP5 ARF5 PRDX1 PACRG-AS3 AL157371.1 GAS1RR LOC107986237 SFMBT1 CFAP263 MYO16 LINC02954 LINC02843 BBIP1 TXNDC12 RMND1 LOC124902752 PDP1
KCTD7 CAV2-DT ENSG00000229944 EIF3M ENSG00000273046 ZMYM2 CPAMD8 AL355483.2 MTND2P28 ZNF112 KDM1B ZFP64 AURKAIP1 ITIH1 ENSG00000258790 RTKN MIR6828 DIPK2B RAET1K SNCAIP RNVU1-17 LINC02936 TAF12 AXIN1 LOC105274304
AC137936.1 HS3ST5 FAF1 MIR6882 IGHVIII-25-1 HCCS-DT SATB2 MAP6 ZNRF2 SERTAD3-AS1 ZNF865 GABRA2 SPATA31E1 AL133215.3 EVX1-AS ADGRL3 AC084809.1 FAM53A AC025287.2 ID1 MUC22 RPRML ZDHHC21 HTT RPL21P76
MIR6754 MXRA7 PLSCR4P1 MIR320B1 CAD ACTG1P14 ADRA2A AC093503.1 ENSG00000280073 MYO19 HMGB1 HEATR4 ENSG00000264564 DACH1 SETD9 ENSG00000213409 SLC26A4 MAD1L1 NIPAL4 OR5V1 RN7SKP222 ACACA HOXD8 WAPL-DT FOXL2
ALOXE3 SLC25A44 ZNHIT6 ZIC4 ENSG00000214265 SLC39A1 FAM76B HEXIM1 ENSG00000229497 ANKK1 ZNF697 ADGRB1 SHBG DGKI AC113194.1 PTGER1 MTREX LRRC26 ENSG00000261226 DNAJB8 C5orf24 PRSS48 H3P25 ENSG00000255401 ENSG00000225238
MLLT1 LINC00485 VPS51 AC110792.2 TP53I11 ZBTB44 MPL L3MBTL4 ZKSCAN7P1 ENSG00000215237 AC020558.2 AC007610.2 ATP13A2 ENSG00000260641 DDX59-AS1 ZBTB35 BMP8A PADI4 FAM241B ZNF566-AS1 ENSG00000179342 TTTY14 AL022334.2 ENSG00000237936 SLC37A2
ENSG00000253852 F10 WAS RNF126P1 TIGD5 ENSG00000270872 MCIDAS FHOD1 RRP7A TFAM PRRT3-AS1 SLC9A6 DIABLO GTPBP3 SEMA5B KCNQ4 SNORA71D MIRLET7A1HG ENSG00000236953 TOB1-AS1 LOC105369306 AAR2 SPTY2D1 AL354861.3 SMIM31
SARNP FOXN4 CD40 ENSG00000250407 AC114803.1 NAGS SMOC1 CD247 AC073263.1 ENSG00000279430 CEACAM4 VCF2 LINC00486 GLP2R ENSG00000280537 FRG1HP GNL3L ENSG00000264644 MIR1244-3 KLF17P2 C4orf17 LOC100420430 RNASEH1 TEAD4 IRAK3
ZNF710 AP001453.2 BTBD8 BTF3P14 RBIS NINJ1 PPP2R2C ASPHD1 LOC105370802 CFLAR AC015802.5 AL020996.3 UPK3B ENSG00000235647 ENSG00000263312 LILRA4 ZDHHC3 TEX28 KCNG1 TXNDC15 IGLV2-33 CFH TMCO1 ENSG00000267685 OR6J1
SMIM30 CLEC2D ZNF385C VAV1 ST13P4 ENSG00000250684 VWA8-AS1 SLC6A2 FAM180B AC013480.1 CAMK1 LOC124900347 STRADA PIK3R5-DT ENSG00000229401 AP004609.1 SUN1 HNRNPH3 CENPBD1P SLC9A3P3 AC051619.8 GK2 SPDYC TRIM11 H2AC6
GPR176-DT PRF1 EBF2 PLCZ1 DYNC2I2 AL162591.2 AC243960.3 FAIM2 UBE2R2-AS1 SHOX2 PPIA RPS18P3 OR7E23P F2 LRP2 AC025857.2 ENSG00000281162 ENSG00000230146 CCDC144A RNU6-12P PSMB8-AS1 TACC1 ENSG00000234713 PARN AL596442.2
METTL21A LOC124900533 LINC01436 CABLES1 VPS13A WDR33 PICSAR ESM1 EDAR LINC01179 TDRD9 ENSG00000280352 ENSG00000232943 PIK3C2A AL513523.4 ENSG00000253380 TGFB1 ERO1A RAB10 AC137579.1 ENSG00000257390 KDM3A SLC25A3 CSNK1G2-AS1 BTG1
PTK6 SMIM13 AC079313.2 NUDT1 LRRN1 ENSG00000272969 TLK1 ENSG00000276991 ENSG00000242686 YTHDC2 BABAM2 ENSG00000267144 AL513304.1 ENSG00000243038 LIMS1 CCDC33-AS1 AGPS-DT TAS1R3 PLAC8 USB1 RPL17P30 ATP13A1 ENSG00000214826 WNT7A RPS19
PASD1 PIK3C2B ENSG00000282988 ENSG00000214593 ENSG00000250222 SNHG8 MESD CYP3A7-CYP3A51P STING1 SNORD12B ENSG00000223815 ENSG00000260668 ENSG00000280032 SRR ENSG00000241146 KCTD17 MOCS2-DT G0S2 PRANCR KRT2 RNA5SP211 AC069280.1 DPF2 AC003965.2 TMEM203
RDH10-AS1 CLK3 ENSG00000261227 ENSG00000233915 ELK1P1 LINC02831 GAPDHP50 LINC00466 TMEM25 IKZF3 ZSCAN18 ENSG00000229386 EIF3A TRMO ENSG00000226945 SLC28A2 TRIM6 AC006296.2 CR2 ENSG00000239445 DNAI2 AC016687.2 ENSG00000272772 LINC02265 APOC2
ENSG00000240524 DPM1 FAM30A MRPS24 MIR620 LY6S-AS1 ARMC5 TNFSF13 MIR182 HMGB1P35 COQ10A ENSG00000243501 CDHR5 MIR1289-1 CLLU1 RHOB PAX8-AS1 TSNAXIP1 HOXC10 COL12A1 AC068234.3 ANKRD13B RBMXL2 EMID1 LGALS3
AC074257.1 IGBP1 ENSG00000231170 ENSG00000249345 RPL10AP7 POC5 ENSG00000226702 MIR3939 MCM8-AS1 STK11IP KRT18P55 ENSG00000283515 TNFSF4 FASTKD5 ENSG00000280124 CDC42BPG GLRA2 SLC12A8 DLGAP4-AS1 LINC01495 ENSG00000229590 RN7SL417P AC068831.6 LINC01362 RNPEPL1
CTBP1-DT ENSG00000258373 RNU6-990P AC008735.4 MT-TS2 COQ7 ENSG00000244265 ENSG00000259691 FEM1B LOC124903523 ZCWPW1 AC090572.3 AC022364.1 FMN1 KCNT1 LOC101929372 LACTBL1 ENSG00000283187 CLDN10-AS1 AMBN ENSG00000233529 ZNF503 CHMP4B GOLGA7B ENSG00000260103
NBPF25P RPL7P25 ENSG00000253465 C1orf105 BDNF-AS LOC100533631 AGGF1P9 AC010982.1 BCO1 ATP6V1G2 ENSG00000203321 AP002008.1 IL2 LRRC36 AP001094.1 ENSG00000266561 CBFA2T2 ENSG00000225928 GPR83 RN7SL309P AL023806.1 FITM2 IL6 LYG2 ENSG00000254842
RNU4-40P NSL1 ENSG00000259632 TMEM229B CKAP2L SACS-AS1 ENSG00000253415 AC074031.1 BICRAL GPN2 CFAP161 TRAV35 PRKAB1 AC090630.1 ENSG00000238165 RNVU1-27 PNMT CASP8AP2 KCNK3 OR10AA1P RNASEH2A EIF1 ENSG00000198788 TRMT11 CRAT37
AC112907.3 AC018511.1 IFT88 RPS4X CCDC71L REXO2 WFDC13 TENM4 XTBD1P3 ZNF215 ENSG00000278941 ENSG00000283224 CDH23 RAP1B Z82185.1 RN7SL659P IL4R ECI2 ETAA1 RPS24 ENSG00000225530 PGPEP1 LCIIAR AL355076.2 LINC00114
AC069503.3 ENSG00000279286 F2RL3 MRPL20-AS1 APC CBLL1 TOMM40L GSTM5 FSCN2 RNU1-108P TRIM31 KASH5 ENSG00000223473 AC108142.1 BNIP3L GPRIN2 ZNF667-AS1 ENSG00000271173 TXNIP MAP4K3 ENSG00000213888 FBXO44 ARHGAP40 P2RY12 ENSG00000271018
AC005387.2 RNU4-17P ENSG00000248452 RNU6-1018P RNU6-1300P FBLP1 ST7-AS1 ENSG00000180015 DPM3 ADAM32 MIR1206 GAL3ST4 RLIM WNT6 AL137024.1 MIR23A GOLM2 KRTAP16-1 UBXN1 DPH2 UQCRH CAMK2D ZNF354C AP003068.1 GOT1-DT
ANKRD13C-DT LOC124900352 TMED7 ENSG00000231245 LOC124900398 COL10A1 ATP5MC2 SMASR DMRTC2 MACROD2 POU6F2 PKD2 AP001469.1 RNA5SP331 ENSG00000218173 ENSG00000237263 HLA-A ENSG00000269458 ENSG00000256206 AC013565.3 RASGRF1 ENSG00000233008 ENSG00000255892 PRDM8 ZNF594-DT
MGST1 ST7-OT4 ZNF232 AC099567.1 AL596087.3 RIPPLY3 RASA4B ENSG00000234274 PDZK1IP1 ENDOU PFDN6 AC004263.1 PPP1R15B MYADM PI4KB AL132796.1 RPS3AP32 MTSS2 FAM87A AREG CEBPB-AS1 HFE MIR7111 ENSG00000251550 ARHGEF39
ATP6V0E1P4 LIPE ZMPSTE24 ZNF692 FAM222B PIERCE1 FBRSL1 TAP1 ANKAR AGPAT3 MCOLN3 LINC02309 OR1E3 ACE LINC02391 GRSF1 SLC9B2 PSMB10 PFN3 LOC101927690 HGS LYPD6B LOC124900540 CAVIN3 ENSG00000248275
CHPF AC090365.1 FGGY ENSG00000234967 LINC00504 AC093496.1 TTC6 AC138904.3 CYFIP1 LIPC CTAGE10P ENSG00000263627 HS3ST3A1 KLHL13 ITGB3 SMG5 RNU2-2 MRGPRF-AS1 GATA6 KRT18 CHST13 HOXB4 SETP11 CD34 ZNF709
TRAJ59 LOC105377603 MCM5 CST7 MAPK1IP1L RPS2P46 HNRNPH2 AL645608.8 IGLV3-21 TRMT10C LOC100421622 SHLD1 ASPA ZC3HC1 DUBR DHRS3 LINC02583 HTRA1 ITGA3 OLFM1 RRAGC HDC ENSG00000266236 DRC1 ENSG00000272724
FTLP16 SRF VWA1 ENSG00000176933 AC145207.6 FNBP4 ENSG00000176812 DNAAF3 ENSG00000263749 ENSG00000232446 SMYD1 SHISAL2A ENSG00000255188 ENTR1 LINC01322 AC004837.2 ENSG00000251537 MTG1 ZNF526 MIR3659HG SENP6 ENSG00000280151 RN7SL178P ENSG00000259358 ENSG00000235219
DCUN1D4 AC015911.2 LINC01411 NAP1L3 UQCC6 NEUID RN7SKP30 ENSG00000264345 SCHIP1 LINC02658 MAP1A ENSG00000226864 PPM1F SPG11 MIR3944 CUL1 HHAT DTX4 ADAM8 LSP1P4 COX6A2 DPY19L2P1 AC132938.1 ZNF667 ENSG00000257087
HAUS8 CD70 AC023595.1 LINC02855 OR2W1-AS1 MIR5087 NPPA-AS1 ENSG00000250488 PRCC EIF3G NPAS3 PLPP7 ENSG00000235546 TXLNGY AVPR1B CCZ1 NBEAL1 RNU6-756P FAM3A ZNF114 QTMAN SEC24B ENSG00000278898 ENSG00000227014 RB1
IDI1 CFAP100-DT PIN1-DT AC091153.4 ENSG00000258863 AC009097.3 HLX-AS1 ENSG00000215878 RASGEF1A RRM2P2 LOC124902964 CYB5R3 PIGM COLGALT2 AC020905.1 ENSG00000273009 STIM2 TUBD1 AC010883.1 ANKRD29 AL365330.1 BLTP3B-DT ACVR2B ACTRT2 STPG3-AS1
SPATA6L MSN AC027682.3 ENSG00000279176 LOC124902727 AL357514.1 TOP3B LINC02872 LOC124900589 AP006287.2 ENSG00000254518 FRMD7 CHIAP1 PPP1R12A-AS1 NARS1 FAM111A-DT DIP2A ENSG00000266933 AL136376.1 MPHOSPH10P1 RECQL4 AC092634.4 MLF2 VAC14 SULF2
AL359915.1 TAB3 RNF8 MFF MIR5587 AL590666.3 ANPEP TMED9 LOC101927557 ENSG00000253582 RPL32P18 AC009127.1 ATP6V0CP3 VOPP1 AL354892.1 FMNL1-AS1 ENSG00000268230 ENSG00000229751 DUSP8 CYP4F36P CTC1 ENSG00000230140 ARHGAP4 AC099811.5 SUSD2
GATA3-AS1 KRTAP10-12 JADE1 TSGA10 RNU6-784P LINC02078 OLFML3 AC040174.1 ENSG00000260735 MARCHF1 NR4A3 KRT18P34 MGP HSPA6 RGS2 ENSG00000246334 ENSG00000233058 ZNF337-AS1 RNU4-63P AP003049.2 MT1A AL365255.1 DSCR9 SIGIRR RBFADN
PRSS55 TLR4 RBMX2 LOC101929270 ENSG00000269495 GPALPP1 NHLRC2 RPS18P1 RPS18 ALAS1 EIF3LP3 UNC45A ENSG00000214976 AC137590.2 AC016700.3 CCDC27 ENSG00000223485 ENSG00000230834 ENSG00000267506 RSBN1L RPL36AL PRRX1 CACNA2D2 FAM120C KRT36
FUT3 ENSG00000276868 MEX3D C5orf52 SLC17A3 CIRBP LOC105375878 ENSG00000281548 HSP90B1 ENSG00000280778 MIR6761 CD27-AS1 ZNF689 SHROOM2 LINC01144 SKIC3 SPECC1L RAP1GDS1 TNXB DCAF6 AC016751.2 NSUN5 AL139288.1 RNU6-746P OSTM1-AS1
RNA5SP358 ENSG00000254596 LINC03070 ENSG00000225850 IRS1 SRP72P1 ENSG00000226683 ARFGAP1 CIAO2B DIRAS2 OR4F15 PAQR3 GMPS DCAF8L2 RN7SL443P AC020900.1 LYRM9 RORA-AS1 LY6K SPMIP6 AC009309.1 SLFN12L RERE S100A1 RPL14
RNA5SP434 CAMP LIF ENSG00000250474 SNORD46 ENSG00000226261 ENSG00000226427 ENSG00000270549 SFXN5 KHDC4 CCT7P2 MN1 HGD CCDC92B SNORD45C ENSG00000270578 COMMD10 ENSG00000234629 MIR8064 TOX3 DCAF4L1 IGHV3-30-2 ERGIC1 LOC100418961 SLC25A29
GBF1 C7 RBMXL1 SNRNP27 TAX1BP1 RACGAP1 ENSG00000248458 MAMLD1 CHEK2 LINC02762 ENSG00000205622 ZNF662 ENSG00000256943 CASKIN2 RCC2 AF064858.3 FAM110B HSPB1 GDF7 AC009656.1 FBL ENSG00000263585 STOML2 FUBP1 ENG
ZNF730 ENSG00000272562 RNF212 ENSG00000223791 ENSG00000240163 C2CD4B NRCAM CXCL2 NR4A1AS DPRXP4 BCL7A EIF4G2 ENSG00000213076 VSNL1 LINC02739 MCOLN2 THBS2 CCSER2 AC137630.4 PSD2-AS1 SKA2 C9orf40 TRAPPC3 FPGT-TNNI3K TRIB3
MTRFR ENSG00000228082 TRAF3 FSAF1 SMIM35 SPON2 ENSG00000268804 PCNX4 LYL1 LOC645482 RPS26P12 PPP1R18 TLR5 ZC3H7B AC068418.1 ENSG00000235058 ZNF879 HTATSF1 ENSG00000277444 MARCHF10 R3HDML-AS1 AL160408.4 MORF4L2 NDE1 ENSG00000223669
AC023302.1 RLIG1 ENSG00000279119 NFIL3 TTC34 SYT8 ENSG00000260726 LINC02195 MOB3A ZNF200 SCML1 TMEM80 ENSG00000213149 TSEN2 AC107074.1 AP002761.2 GBA1 LOC124900192 LINC00589 SMOC2 AC084018.2 GORASP1 GP1BB ENSG00000272639 NQO1
PARK7 PRODH2 ZNF613 LOC101929269 AF129075.2 TMEM130 RETREG2 AC020743.3 HUS1 AC068790.6 URB1 KHDRBS3 SF3B4 MED9 MRPL1 RNU6ATAC28P LNX1 MIR6829 CEP162 LOC100421868 MIR4705 HAUS5 FCHO1 AC009154.2 AP001267.1
TMEM176B C14orf39 NETO1 ENSG00000250424 HADH ENSG00000224366 LENG9 ENSG00000215478 SLC25A12 ENSG00000258689 ZNF658 AC069234.1 FOXB2 HSPA8 SRSF11 SEC1P CISD2 ZNF761 RNF180 AHI1-DT ENSG00000253884 PP12613 MAP4K4 ENSG00000275015 GABRA4
ENSG00000280959 ENSG00000248127 ENSG00000245526 NDUFS7 AL360181.1 HPCA MPPED2 QRFP AL137804.1 PZP ENSG00000279277 NSMCE2 ENSG00000176183 KCNH2 AC091564.6 MRPS23 LAMB1 MIR4437 SYNDIG1L ASB18 MIR150 ENSG00000249352 ENSG00000276586 AGO1 AC007563.2
AC019349.1 BX284656.2 PTPA XAB2 CASTOR2 ARHGAP19-SLIT1 LOC730668 LRIG2-DT LILRB2 RAPGEF5 PKNOX2-DT RNU7-136P AL513314.1 PNMA8B ENSG00000217862 VDAC3 CNTNAP2 PTPRU LYSMD2 MIR661 ARL8A PI4K2A HCFC2 HCN3 ENSG00000279976
ENSG00000273217 RPL35AP14 MIR124-3 ETV4 PIMREG RPS27 CDC5L ENSG00000269954 ZFAND5 ST6GALNAC2 ENSG00000248459 SLC35C1 TFAP4 TMEM33 LINC02166 NAP1L4 STPG3 AC122688.2 ENSG00000277746 TMEM184B RNU6-315P AC124283.1 ENSG00000258493 COL6A1 RYR2
AP000879.1 AC011333.1 CEP152 ABCC5 SCG2 CAGE1 TTLL10-AS1 BCAT1 SDHAF2 BTBD9 ENSG00000227203 PAPPA2 PSD4 CLIP1 ENSG00000269303 ENSG00000236908 ENSG00000236773 RGCC MIR3978 ENSG00000237298 ENSG00000248537 ADGRF3 MIR106B TFIP11 RNA5SP377
AC131235.3 ENSG00000251483 AC027607.1 HMGA2-AS1 PPOX GEMIN5 MIR1238 EDNRB RNF212B SPRED1 RPSAP74 LOC100130587 MIR3913-1 PDCD1LG2 SLC7A11-AS1 LOC124900382 ATP5F1C AC068987.2 ENSG00000248725 PPAN PRDM4 HOXB13 INSYN1 CCNA2 SS18
IL17RA ENSG00000237499 AC064801.1 TTC23L CD58 NPTXR ADAMTS2 OR8B8 RN7SL741P CNTNAP4 TPH1 AC091212.1 AL390719.2 ENSG00000237130 EXO1 MTFMT AC244453.2 KIAA1586 NAPG TIGD6 C10orf88 ENSG00000259115 SULT1C4 SCAF4 PTHLH
ABLIM3 STMN4 ENSG00000260877 BNIP3P47 ENSG00000262304 ENSG00000266202 HCG4P8 CATSPERB GNAI2 RPL31P15 LINC02644 FAUP3 DCPH1 AC244250.1 SDK1 BRMS1 ENSG00000270982 ZKSCAN8 MIR933 IGSF3 MIR6771 PHF24 CALHM6 ENSG00000276859 KLF11
RNA5SP425 ACTR6 ENSG00000214867 LOC124904535 MAPKAPK5P1 RBM26-AS1 ARPC5 ENSG00000266184 BCL3 GOLGA4-AS1 ENSG00000259712 AP001266.1 RALGAPA2 ENSG00000279581 GABRB1 GNPDA2 AC012213.2 AC087393.2 AC099786.1 MIF XAF1 DHX15 CDC25C MIR4439 TREX1
ENSG00000266923 SLC9A3-OT1 EBP AC087045.2 ARMH3 MAPKAPK2 CARMIL2P1 PARD6B CPNE2 SLC16A12 LOC729732 ENSG00000236208 ENSG00000168746 RN7SL837P UQCC3 AC090912.1 CT45A10 ENSG00000273472 RPL7AP82 CD28 GNB4 DNM1P46 PACSIN2 LOC100887072 PRIM2
BTNL8 FMO1 MSRB2 HPCAL4 OPRD1 TBP RNU6-1 LINC02610 HLA-E HMGB3P4 ENSG00000280304 MIR4715 AC025048.1 TPPP MIR369 HINFP MT1F ENSG00000253455 LINC00365 FOLR2 AC099314.1 FRG1CP NCKAP1L TEX55 MIR7845
